Organism: Homo sapiens
Source: miEAA, miRTarBase mature

microRNAs (48):
hsa-miR-485-5p, hsa-miR-548ap-3p, hsa-miR-302a-5p, hsa-miR-548aa, hsa-miR-4478, hsa-miR-377-5p, hsa-miR-7152-5p, hsa-miR-4659b-5p, hsa-miR-600, hsa-miR-3612, hsa-miR-5047, hsa-miR-665, hsa-miR-6893-5p, hsa-miR-6086, hsa-miR-4762-5p, hsa-miR-548t-3p, hsa-miR-302f, hsa-miR-6746-5p, hsa-miR-4804-3p, hsa-miR-570-3p, hsa-miR-6771-3p, hsa-miR-1301-3p, hsa-miR-6808-5p, hsa-miR-2467-3p, hsa-miR-1247-3p,
hsa-miR-590-3p, hsa-miR-200b-5p, hsa-miR-7160-5p, hsa-miR-6771-5p, hsa-miR-7156-3p, hsa-miR-940, hsa-miR-6511a-5p, hsa-miR-7849-3p, hsa-miR-548av-3p, hsa-miR-200a-5p, hsa-miR-4659a-5p, hsa-miR-4257, hsa-miR-3929, hsa-miR-6884-5p, hsa-miR-4768-3p, hsa-miR-4722-5p, hsa-miR-4649-3p, hsa-miR-219b-3p, hsa-miR-650, hsa-miR-1910-3p, hsa-miR-1827, hsa-miR-548g-3p, hsa-miR-4720-3p

microRNA set: ZNF639
